Organism: Homo sapiens
Source: Gene Ontology annotations
Aspect: cellular component
Evidence codes: IBA biological aspect of ancestor; IC inferred by curator; IDA direct assay; IEA electronic annotation

Genes annotated directly (8):
- B2M (beta-2-microglobulin): part of, IDA PMID:9990067
- BMPR1A: part of, IC PMID:24904118; IEA
- BMPR1B: part of, IC PMID:24904118; IEA
- HFE (homeostatic iron regulator): part of, IDA (part of crypt of Lieberkuhn of duodenum) PMID:12704209; IDA PMID:22728873; IDA PMID:9465039; IDA PMID:9546397; 2 more
- HJV (hemojuvelin BMP co-receptor): part of, IDA PMID:22728873; IBA
- TF (transferrin): part of, IDA PMID:9546397
- TFR2: part of, IDA (part of crypt of Lieberkuhn of duodenum) PMID:12704209; IDA PMID:22728873; IEA
- TFRC: part of, IDA PMID:9465039; IDA PMID:9546397; IDA (occurs in duodenum) PMID:9990067; IEA

GO term: HFE-transferrin receptor complex
A protein complex containing at least HFE and a transferrin receptor (either TFR1/TFRC or TFR2), proposed to play a role in the sensing of transferrin-bound Fe (Fe2-Tf) on the plasma membrane to regulate hepcidin transcription.
Identifier: GO:1990712
Parent terms: is a plasma membrane signaling receptor complex
